Organism: Homo sapiens
Source: Harmonizome dataset GO Biological Process Annotations 2025
Set type: biological process
Association: gene-biological process associations from curated gene annotations
Measurement: association by literature curation

Genes (25):
PRRT1, STX4, CD177, ANK2, GGA1, FGF7, ANGPT1, RIC3, FBLN5, FLNA, GGA2, MESD, EMP2, JAM3, GPIHBP1, FGF10, UNC50, FCN1, USP4, GGA3, PTPRK, CTNNB1, ARF6, VCL, PTPRU

Set: protein localization to cell surface
A process in which a protein is transported to, or maintained in, a location within the external part of the cell wall and/or plasma membrane. (Gene Ontology, GO_0034394)
Link: http://amigo.geneontology.org/amigo/term/GO:0034394
